# Chaperone DnaJ, C-terminal

Organism: Homo sapiens
Source: Harmonizome dataset InterPro Predicted Protein Domain Annotations
Set type: protein domain
Association: protein-protein domain associations by sequence similarity to domain signatures
Measurement: association by computational motif search

Genes (9):
DNAJA1, DNAJA2, DNAJA3, DNAJA4, DNAJB1, DNAJB11, DNAJB13, DNAJB4, DNAJB5

Link: https://www.ebi.ac.uk/interpro/entry/IPR002939
